MAML1
Homo sapiens, miEAA, NPInter mature

microRNAs (38):
hsa-miR-103a-2-5p, hsa-miR-103b, hsa-miR-107, hsa-miR-1184, hsa-miR-1282, hsa-miR-130a-3p, hsa-miR-137-3p, hsa-miR-142-3p, hsa-miR-154-3p, hsa-miR-188-3p, hsa-miR-23a-3p, hsa-miR-23b-3p, hsa-miR-23c, hsa-miR-338-3p, hsa-miR-340-3p, hsa-miR-361-3p, hsa-miR-425-3p, hsa-miR-451a, hsa-miR-483-3p, hsa-miR-487a-3p, hsa-miR-509-3-5p, hsa-miR-509-3p, hsa-miR-541-3p, hsa-miR-545-3p, hsa-miR-548a-5p,
hsa-miR-548b-3p, hsa-miR-548c-3p, hsa-miR-548d-3p, hsa-miR-548h-5p, hsa-miR-548i, hsa-miR-548j-5p, hsa-miR-548k, hsa-miR-548l, hsa-miR-548n, hsa-miR-548t-5p, hsa-miR-548w, hsa-miR-559, hsa-miR-5590-3p
